regulation of skeletal muscle contraction
Sus scrofa, Gene Ontology annotations

Any process that modulates the frequency, rate or extent of skeletal muscle contraction.

Identifier: GO:0014819
Parent terms: is a regulation of striated muscle contraction
Regulates: regulates skeletal muscle contraction
Child terms with annotated genes: regulation of skeletal muscle contraction by calcium ion signaling (2); regulation of twitch skeletal muscle contraction (2); regulation of skeletal muscle contraction via regulation of action potential (1); regulation of skeletal muscle contraction by chemo-mechanical energy conversion (2); regulation of skeletal muscle contraction by action potential (1)
Aspect: biological process
Evidence codes: IEA electronic annotation

Genes annotated directly: involved in, IEA (4):
ADGRD1 C5H12orf57 CAV3 SLC8A3

Further genes annotated to more specific terms (7):
A0A8W4FMC1 ACTN3 CASQ1 DMPK KBTBD13 KCNJ2 SCN4A
